disorganized photoreceptor inner segment
Mus musculus, Mouse Genome Informatics, Mammalian Phenotype annotations of single-gene genotypes

derangement of the pattern of the photoreceptor region which contains the machinery of the cell (mitochondria, golgi, endoplasmic reticulum, etc) and where opsin molecules are assembled and passed to be part of the outer segment region

Identifier: MP:0008581
Synonyms: disorganised photoreceptor inner segment
Parent terms: is a abnormal photoreceptor inner segment morphology

Genes whose perturbation gives this phenotype (10):
- Agpat3 (1-acylglycerol-3-phosphate O-acyltransferase 3): Agpat3<tm1a(EUCOMM)Wtsi>/Agpat3<tm1a(EUCOMM)Wtsi> PMID:28578316
- Arl6 (ADP-ribosylation factor-like 6): Arl6<tm1Vcs>/Arl6<tm1Vcs> PMID:20333246
- Bbs1 (Bardet-Biedl syndrome 1): Bbs1<tm1Vcs>/Bbs1<tm1Vcs> PMID:18032602
- Clcn2 (chloride channel, voltage-sensitive 2): Clcn2<tm1Tjj>/Clcn2<tm1Tjj> PMID:11250895
- Oat (ornithine aminotransferase): Oat<tm1Dva>/Oat<tm1Dva> PMID:10655512
- Prph2 (peripherin 2): Prph2<em1Sal>/Prph2<em1Sal> PMID:37914688
- Rho (rhodopsin): Rho<Tvrm4>/Rho<+> PMID:20207741
- Rorb (RAR-related orphan receptor beta): Rorb<hstp-2J>/Rorb<hstp-2J> PMID:37300435
- Rp1 (retinitis pigmentosa 1 (human)): Rp1<m1Jdun>/Rp1<m1Jdun> PMID:25088982
- Rs1 (retinoschisis (X-linked, juvenile) 1 (human)): Rs1<tm1Sie>/Y PMID:17652759
